Organism: Caenorhabditis elegans
Source: WormEnrichr library GO Biological Process 2018
Set type: genes annotated to a Gene Ontology biological process

Genes (29):
daf-11, gcy-1, gcy-11, gcy-12, gcy-13, gcy-14, gcy-15, gcy-17, gcy-18, gcy-19, gcy-2, gcy-20, gcy-21, gcy-22, gcy-23, gcy-25, gcy-27, gcy-28, gcy-29, gcy-3, gcy-4, gcy-5, gcy-6, gcy-7, gcy-8,
gcy-9, odr-1, pde-1, pde-2

Gene set: cGMP metabolic process (GO:0046068)
